Organism: Homo sapiens
Source: miEAA, NPInter mature

microRNAs (168):
hsa-miR-100-5p, hsa-miR-106a-3p, hsa-miR-106b-3p, hsa-miR-1197, hsa-miR-1200, hsa-miR-1202, hsa-miR-122-3p, hsa-miR-1226-3p, hsa-miR-1227-3p, hsa-miR-1228-3p, hsa-miR-124-3p, hsa-miR-1243, hsa-miR-1244, hsa-miR-1256, hsa-miR-125b-2-3p, hsa-miR-1278, hsa-miR-128-3p, hsa-miR-1283, hsa-miR-1284, hsa-miR-1299, hsa-miR-130a-3p, hsa-miR-130b-3p, hsa-miR-132-3p, hsa-miR-1323, hsa-miR-1324,
hsa-miR-139-3p, hsa-miR-140-3p, hsa-miR-148a-3p, hsa-miR-148b-3p, hsa-miR-15a-3p, hsa-miR-15b-3p, hsa-miR-16-1-3p, hsa-miR-16-2-3p, hsa-miR-17-3p, hsa-miR-183-3p, hsa-miR-185-3p, hsa-miR-1910-5p, hsa-miR-1914-3p, hsa-miR-192-3p, hsa-miR-195-3p, hsa-miR-199a-3p, hsa-miR-199b-3p, hsa-miR-19b-1-5p, hsa-miR-200b-3p, hsa-miR-200c-3p, hsa-miR-205-3p, hsa-miR-20a-3p, hsa-miR-20b-3p, hsa-miR-212-3p, hsa-miR-214-3p,
hsa-miR-218-1-3p, hsa-miR-221-3p, hsa-miR-222-3p, hsa-miR-223-3p, hsa-miR-2276-3p, hsa-miR-26a-1-3p, hsa-miR-26a-2-3p, hsa-miR-300, hsa-miR-301a-3p, hsa-miR-301b-3p, hsa-miR-302a-3p, hsa-miR-302b-3p, hsa-miR-302c-3p, hsa-miR-302d-3p, hsa-miR-302e, hsa-miR-3121-3p, hsa-miR-3123, hsa-miR-3125, hsa-miR-3129-5p, hsa-miR-3135a, hsa-miR-3138, hsa-miR-3143, hsa-miR-3148, hsa-miR-3162-5p, hsa-miR-3163,
hsa-miR-3174, hsa-miR-3202, hsa-miR-323a-3p, hsa-miR-325, hsa-miR-329-3p, hsa-miR-338-3p, hsa-miR-3666, hsa-miR-372-3p, hsa-miR-373-3p, hsa-miR-374c-5p, hsa-miR-380-3p, hsa-miR-381-3p, hsa-miR-421, hsa-miR-424-3p, hsa-miR-425-3p, hsa-miR-4255, hsa-miR-4267, hsa-miR-4272, hsa-miR-4276, hsa-miR-4280, hsa-miR-4281, hsa-miR-4289, hsa-miR-429, hsa-miR-4291, hsa-miR-4295,
hsa-miR-4306, hsa-miR-4307, hsa-miR-4310, hsa-miR-4311, hsa-miR-4330, hsa-miR-454-3p, hsa-miR-455-3p, hsa-miR-466, hsa-miR-485-3p, hsa-miR-488-3p, hsa-miR-493-3p, hsa-miR-494-3p, hsa-miR-497-3p, hsa-miR-501-3p, hsa-miR-503-5p, hsa-miR-505-3p, hsa-miR-506-3p, hsa-miR-513a-3p, hsa-miR-514a-3p, hsa-miR-514b-3p, hsa-miR-515-3p, hsa-miR-519a-3p, hsa-miR-519b-3p, hsa-miR-519c-3p, hsa-miR-519d-3p,
hsa-miR-519e-3p, hsa-miR-520a-3p, hsa-miR-520b-3p, hsa-miR-520c-3p, hsa-miR-520d-3p, hsa-miR-520e-3p, hsa-miR-520g-3p, hsa-miR-520h, hsa-miR-524-3p, hsa-miR-526b-3p, hsa-miR-541-3p, hsa-miR-542-3p, hsa-miR-543, hsa-miR-545-3p, hsa-miR-548l, hsa-miR-548n, hsa-miR-548o-3p, hsa-miR-548p, hsa-miR-548u, hsa-miR-561-3p, hsa-miR-563, hsa-miR-568, hsa-miR-570-3p, hsa-miR-574-3p, hsa-miR-582-3p,
hsa-miR-584-5p, hsa-miR-589-3p, hsa-miR-593-3p, hsa-miR-600, hsa-miR-607, hsa-miR-609, hsa-miR-629-3p, hsa-miR-633, hsa-miR-646, hsa-miR-655-3p, hsa-miR-7-1-3p, hsa-miR-7-2-3p, hsa-miR-761, hsa-miR-802, hsa-miR-875-3p, hsa-miR-922, hsa-miR-93-3p, hsa-miR-935

microRNA set: TSC22D1
